Organism: Homo sapiens
Source: Gene Ontology annotations
Aspect: biological process
Evidence codes: IBA biological aspect of ancestor; IEA electronic annotation; IMP mutant phenotype

Genes annotated directly (4):
- NAMPT (nicotinamide phosphoribosyltransferase): involved in, IEA; IBA
- KYNU (kynureninase): involved in, IMP PMID:28792876; IEA
- HAAO (3-hydroxyanthranilate 3,4-dioxygenase): involved in, IMP PMID:28792876; IEA
- QPRT (quinolinate phosphoribosyltransferase): involved in, IEA; IBA

Genes annotated directly: involved in, IEA (9):
ASPDH, KMO, NADSYN1, NAPRT, NMNAT1, NMNAT2, NMNAT3, NMRK1, NMRK2

Further genes annotated to more specific terms (5):
PNP, IDO1, AFMID, IDO2, SLC22A13

GO term: NAD+ biosynthetic process
The chemical reactions and pathways resulting in the formation of nicotinamide adenine dinucleotide (NAD+), a coenzyme that interconverts with its reduced form, NADH, in many redox and catabolic reactions. NAD+ is derived from various sources including vitamin B3.
Identifier: GO:0009435
Synonyms: NAD (oxidized) biosynthesis; NAD (oxidized) biosynthetic process; NAD (reduced) biosynthesis; NAD (reduced) biosynthetic process; NAD anabolism; NAD biosynthesis
Parent terms: is a purine nucleotide biosynthetic process; is a nicotinamide nucleotide biosynthetic process; is a NAD+ metabolic process
Child terms with annotated genes: 'de novo' NAD+ biosynthetic process from L-tryptophan (9); NAD+ biosynthetic process via the salvage pathway (9)
